GO term: lipid catabolic process
Species: Candida tropicalis MYA-3404
Database: Gene Ontology annotations
Description: The chemical reactions and pathways resulting in the breakdown of lipids, compounds soluble in an organic solvent but not, or sparingly, in an aqueous solvent.
Identifier: GO:0016042
Synonyms: lipid breakdown; lipid catabolism; lipid degradation; lipolysis
Parent terms: is a lipid metabolic process; is a catabolic process
Child terms with annotated genes: fatty acid catabolic process (7); phospholipid catabolic process (10); glycerolipid catabolic process (1); fatty acid derivative catabolic process (2)
Aspect: biological process
Evidence codes: IEA electronic annotation

Genes annotated directly: acts upstream of or within, IEA (6):
CTRG_02799, CTRG_03052, CTRG_03885, CTRG_06109, LIP1, LIP7

Further genes annotated to more specific terms (19):
- CAT2 (carnitine O-acetyltransferase)
- CTF1 (Ctf1p)
- CTRG_01633 (uncharacterized protein)
- CTRG_01733 (uncharacterized protein)
- CTRG_02894 (lysophospholipase 2 precursor)
- CTRG_02895 (lysophospholipase 2 precursor)
- CTRG_02896 (lysophospholipase 2 precursor)
- CTRG_02897 (lysophospholipase 2 precursor)
- FOX2 (bifunctional hydroxyacyl-CoA dehydrogenase/enoyl-CoA hydratase)
- GDE1 (glycerophosphocholine phosphodiesterase)
- HPD1 (Hpd1p)
- PEX5 (Pex5p)
- PLB3 (lysophospholipase)
- PLB4.5 (Plb4.5p)
- PLB5 (Plb5p)
- POX1 (Pox1p)
- POX1-3 (acyl-CoA oxidase)
- PXP2 (Pxp2p)
- SPO1 (putative carboxylic ester hydrolase)
